# BRCA1-BARD1 complex

Organism: Caenorhabditis elegans
Source: Gene Ontology annotations
Aspect: cellular component
Evidence codes: IBA biological aspect of ancestor; IDA direct assay; IPI physical interaction

A heterodimeric complex comprising BRCA1 and BARD1, which possesses ubiquitin ligase activity and is involved in genome maintenance, possibly by functioning in surveillance for DNA damage.

Genes annotated directly (3):
- F40G9.17 (26S proteasome non-ATPase regulatory subunit 10): part of, IBA
- brd-1 (BRCA1-associated RING domain protein 1): part of, IPI with tac-1 PMID:14711411; IPI PMID:16628214; IBA
- brc-1 (Breast cancer type 1 susceptibility protein homolog;RING-type E3 ubiquitin transferase BRCA1): part of, IDA PMID:14711411; IPI PMID:16628214

Identifier: GO:0031436
Parent terms: is a nuclear ubiquitin ligase complex
